Organism: Aspergillus nidulans FGSC A4
Source: Gene Ontology annotations
Aspect: molecular function
Evidence codes: IBA biological aspect of ancestor

Genes annotated directly (1):
- ANIA_00696 (coiled-coil domain-containing protein MAD1): enables, IBA

GO term: kinetochore adaptor activity
The binding activity of a protein that brings the kinetochore and another molecule into contact, permitting those molecules to function in a coordinated way.
Identifier: GO:0140483
Parent terms: is a protein-macromolecule adaptor activity
